Organism: Caenorhabditis elegans
Source: GTRD 18.06 (part 2 of 2)
Method: at least one ChIP-seq meta-cluster of the factor in the promoter, -1000 to +100 bp from the transcription start site

Bound genes, continued:
clec-65 R04D3.t2 rpl-11.2 rbd-1 vps-45 zip-9 21ur-12807 C07B5.8 icap-1 mir-241 cyp-13A9 Y56A3A.7 21ur-9818 kat-1 R04E5.t5 T06D8.11 F56H9.2 C40H1.7 arrd-19 F02C12.3 Y77E11A.7 F59B1.8 F28H6.t1 Y41D4B.4 DL2.2
Y71F9B.9 epg-7 saeg-1 W01A11.21 ttc-36 K11H12.3 Y56A3A.37 T05E7.1 Y54G2A.7 D2013.11 gba-1 ZK154.8 frm-4 T04D3.5 ubq-2 H43E16.1 C12C8.t3 WBGene00016275 sls-2.9 F59H5.5 sms-1 vig-1 F57F4.5 C16C2.8 pdi-3
ugt-51 21ur-5296 oac-3 acl-6 fld-1 F54E4.17 rsr-1 21ur-3590 C03A3.8 F33A8.11 nspa-9 C50F7.5 F59A7.8 21ur-4291 rpl-5 fbxa-134 pcp-2 kri-1 cyp-33A1 linc-50 21ur-2480 slc-30A9 lst-5 W09G10.t1 rfp-1
fbxa-219 K09C8.t1 K07C5.11 Y74C9A.6 linc-60 F37B12.3 bigr-1 F43E12.t1 F55H12.9 F22E12.10 klp-11 sid-2 Y49E10.21 C49C8.1 cyp-33C8 F14D7.6 dnj-20 C18H7.11 rcat-1 ZK1307.1 C29F3.7 F54E7.10 ugt-16 klc-1 R12B2.6
C05B5.5 ugt-17 uri-1 Y73C8B.2 cyp-13B1 F21A3.10 memb-1 anr-12 C09B7.2 F53F1.3 EGAP9.4 Y71F9AM.7 sucl-2 srr-8 K08D8.2 H10E21.1 B0272.4 F53H2.3 acs-12 swsn-7 fut-2 Y37A1B.333 hmp-1 dod-20 cyp-34A2
srp-7 F35B12.12 21ur-7784 lbp-3 Y56A3A.6 Y39B6A.41 M04C3.1 F02E9.3 sptf-2 ZK546.18 daf-3 rab-18 srr-2 C09G9.1 pkg-2 C53C7.6 smg-1 Y48A6C.4 brc-1 sptl-2 T26C12.2 F52E10.7 D2007.1 nhr-79 spp-3
W10G11.t1 R11F4.1 ftn-1 C37C3.2 fbxa-24 F56C9.10 Y73F8A.t1 F27C1.2 T13F2.2 mpk-2 F47G4.10 K09C4.10 fpn-1.1 21ur-6263 F26E4.17 mau-2 otub-2 unc-59 C28G1.10 rib-2 21ur-8911 lin-59 F09E5.18 21ur-10530 T21H8.8
21ur-13227 crp-1 clec-67 W09C5.1 chat-1 ZK355.2 lin-49 rde-8 21ur-13723 pals-14 M02F4.12 nkat-3 lmd-3 mdt-9 F22E5.17 mfsd-8.1 ttr-51 21ur-11604 egg-5 fbxa-53 T25C12.7 F32B5.17 F44E7.9 C05G6.t1 ncs-5
mir-60 Y54G2A.52 alh-6 ZK1290.22 rotr-1 F31A3.7 Y39G8B.1 clc-23 bus-6 mrpl-23 F39B2.14 cgr-1 lipl-4 C03B1.13 21ur-8099 bli-6 C33D12.15 21ur-4752 Y7A5A.1 cdc-14 F21D5.7 F13H6.11 paf-2 F57F5.t1 pmk-3
unc-52 linc-100 B0280.20 C49A9.3 ztf-2 R05G6.10 lin-7 pkd-2 mekk-3 cest-29 ugt-44 F17B5.10 ZK1251.15 linc-103 rpl-31 B0244.10 ZK1240.3 M01H9.9 21ur-15608 rpb-3 21ur-2321 scl-2 tag-343 K10D6.10 F56A11.5
D2023.4 21ur-1079 oac-31 eel-1 nceh-1 gtsf-1 fbxc-54 Y22D7AR.2 mfsd-10 F26F4.9 kars-1 spe-54 F52B10.11 Y44A6D.3 C16B8.t1 C13G3.10 adh-5 fahd-1 21ur-1359 upb-1 vps-25 ZK593.13 M28.13 let-721 asah-1
ttc-4 mir-253 K11H12.8 F49H12.11 F19C7.2 cyp-25A1 F55A11.11 nbet-1 spin-4 sru-40 F12F6.17 ttr-23 Y106G6C.1 Y57G7A.1 cest-2.1 fipp-1 npr-30 F31B12.3 F57G12.7 rhy-1 srw-75 B0212.t1 dhhc-7 rbm-5 semo-1
cpr-8 tbx-2 R151.12 mir-271 W02C12.4 F13G3.14 C02B4.3 C03F11.2 oac-54 21ur-12852 F47B8.4 hmit-1.3 zip-5 bus-19 B0041.9 W02D7.11 ndab-2 K02A4.7 Y37E3.22 W09C5.15 rsl-24D1 F08G2.17 F26E4.16 F11A10.9 cyp-35A5
H01M10.1 rbm-3.1 C18H7.7 cysl-2 mir-353 F42D1.7 Y106G6H.1 wdr-23 Y51A2D.38 F10C1.14 T13H5.1 vha-10 polh-1 cah-3 F13G11.t1 nfm-1 W06G6.16 F18H3.4 ugt-50 rgba-1 T10B9.11 fbxa-39 F42G2.9 pqe-1 Y53G8B.2
T03F1.6 ocr-3 lron-10 Y39B6A.1 dod-23 rcs-1 pcyt-2.1 F44E7.4 F40F11.3 T24B8.21 21ur-6356 npp-12 attf-3 Y97E10AR.6 F09A5.3 Y32F6B.7 21ur-14054 F26F2.7 acp-7 ZK632.11 hpo-34 W03D8.2 R04D3.t3 mif-4 dsc-4
dgn-1 21ur-4012 mop-25.1 twk-26 dap-1 F40E3.5 mans-2 K11D9.10 C16B8.t2 Y39E4B.6 Y55F3BR.9 nhr-78 21ur-8602 fau-1 zyg-1 pix-1 Y54F10AM.8 K08F9.3 rhr-1 F53F1.14 hsp-90 nduv-3 Y17G7B.25 lhgd-1 gtnt-2
F57A10.2 C53C7.t3 W06H8.5 F40F11.5 F08G2.5 21ur-12455 slc-17.6 mrpl-55 aagr-3 snx-3 C37C3.16 Y43C5A.2 pcmd-1 F54E7.11 21ur-13079 21ur-594 fbxa-76 twk-33 tsp-12 srw-13 T19D7.6 Y7A5A.t5 Y42A5A.11 ceh-99 C04C11.16
F56A12.10 snrp-3 ZC373.5 trak-1 F09C12.2 nuo-1 C32D5.7 dif-1 nhr-13 dbd-10 F01G12.t1 bca-1 C06B8.15 scl-13 idha-1 B0034.14 B0523.6 H09I01.4 R10H1.1 C06H5.9 oac-5 hpo-13 dcn-1 acdh-7 F07A11.4
F43E12.4 T04C12.16 C38C6.t1 F55A12.16 21ur-12975 F47G6.t1 zwl-1 F10E9.12 saeg-2 F53H4.4 exos-4.1 C04C11.6 rbc-2 C14C11.4 usp-4 nhr-132 21ur-10851 nhr-203 clec-50 metl-6 F42F12.14 T18D3.9 bas-1 T06D8.17 fbxa-38
F09F3.8 21ur-14023 pde-6 spat-1 lbp-7 slc-9B.2 mppb-1 nhr-201 C46C2.12 eelo-2 spe-48 C44E12.1 F33H2.3 T06E8.4 F52H2.10 zyg-8 gsp-2 T02G5.7 ska-1 21ur-8271 F37C4.8 21ur-10411 21ur-3250 vha-16 C06E4.8
dbn-1 akir-1 C35B8.6 dnj-9 maa-1 C30E1.9 C04A2.8 21ur-14454 cTel55X.1 C06B8.14 F53B2.8 atp-3 21ur-4848 21ur-7544 cyp-33E2 C05D11.13 Y41C4A.25 clec-51 T04C9.11 spp-1 21ur-7280 21ur-9221 T22B7.12 C17G1.9 gbh-2
C44B7.7 ZC239.16 nhr-11 F32G8.10 K04G2.13 har-1 clu-1 C49F5.12 R08F11.4 C34C6.9 ufd-3 rpr-1 rps-9 21ur-151 T23F11.10 unc-78 F55F3.7 Y32F6A.7 F10E9.7 21ur-9569 C34H3.4 C14B1.2 act-5 21ur-7908 isp-1
C53C7.t2 tkt-1 C29F4.t1 ppfr-1 21ur-12360 C07H6.9 21ur-8837 Y37H2B.1 ltd-1 gmeb-1 F07A11.5 rhgf-3 otpl-3 F23H12.3 21ur-14312 tag-267 sek-3 haf-1 idh-1 AH9.7 mpst-3 snr-6 fbxa-87 pbrm-1 acs-4
K02H8.6 pgp-3 gst-1 hrg-11.2 F58B3.6 F42F12.4 F15D3.5 C33B4.4 ugt-64 C17E4.16 unc-40 Y49F6B.8 atg-18 fbxc-29 dhs-22 F23D12.t2 clec-6 R10E8.8 Y38F2AR.16 plp-2 Y41E3.1 Y77E11A.18 tag-322 21ur-4917 linc-153
C23H5.8 dnj-14 T27A8.8 gpx-7 VF13D12L.3 rpoa-2 Y111B2A.32 csn-1 C08H9.16 comt-3 ZK1320.9 Y39B6A.5 Y15E3A.12 idhg-2 H22K11.9 K08D8.5 ttll-15 C07D8.5 C48D5.3 21ur-14978 Y106G6H.16 prp-18 hpr-9 lap-2 rbg-1
F29G9.9 unc-112 srj-49 F15B9.14 lpd-9 C24F3.2 21ur-14378 21ur-7600 21ur-11083 C04G6.11 dct-18 R10E8.7 mir-4934 rcor-1 dhs-2 clec-63 C10G8.9 dhhc-4 F55G11.2 rpn-9 T14F9.20 B0334.20 vha-1 C37H5.13 F57G12.6
Y4C6B.t1 hars-1 nhr-106 hrpf-2 21ur-12302 dkf-2 C06E4.4 C30F12.2 srg-20 nhr-68 prx-11 rpl-23 C55B6.1 fbxa-6 T24H10.12 emr-1 fmo-2 F35E12.10 bop-1 R05G6.5 eif-1 C06A6.9 npp-7 T16G1.7 21ur-12120
21ur-7342 prmt-6 micu-3 madd-3 cbs-1 F17C11.12 F40B5.7 21ur-13946 21ur-2138 C06A12.17 nex-2 M04C3.2 K08C7.1 fbxa-30 cdd-1 lev-11 C34E11.9 F32D8.5 C30F2.6 akap-17A ctsa-1.2 mai-1 ugt-5 21ur-5615 21ur-3962
pry-1 Y46G5A.36 H23N18.6 R13D11.11 R12G8.3 Y17G9B.5 unc-130 F41D9.t1 sdz-6 ppcd-1 tsn-1 ndc-80 F55G1.20 21ur-23 scc-2 F52B11.5 srx-50 F52H2.3 21ur-11002 ogdh-2 rab-10 F27C1.16 T21D12.7 pcs-1 21ur-792
Y38C1AA.15 R01B10.2 ZC239.15 nmgp-1 cox-6C linc-49 W02A2.9 drap-1 Y58A7A.5 Y73E7A.3 21ur-4616 fars-1 C14F11.t1 F52B10.15 R07B1.5 F41D9.t3 dlat-1 21ur-12994 atg-2 tsp-1 rocf-1 E02C12.12 21ur-10367 F53C11.1 pycr-1
spds-1 C33H5.13 slmp-1 ugt-2 21ur-156 C16C8.t1 txbp-3 nhr-86 acd-1 rpl-10a brc-2 F31B12.6 ddx-17 K11D9.3 F10E9.15 F45B8.9 sap-140 coel-1 F07A11.13 cox-14 21ur-12386 ran-2 txt-4 T23H2.3 F29A7.3
C08D8.3 aex-1 T28F2.t1 T04A8.17 21ur-14806 T09A5.20 ccch-3 F27D9.11 wht-1 kbp-4 jun-1 K11G12.6 ZC449.10 sma-3 21ur-3774 clec-43 pmp-2 21ur-15242 F41C3.8 ZK673.1 anr-51 C02F5.10 F23F12.3 DC2.5 Y20C6A.1
C14B9.10 vha-19 sms-5 K08D8.3 tin-9.2 sma-2 ifc-1 sur-5 Y53F4B.39 mrpl-28 aco-2 fbxa-176 M117.12 unc-50 ints-2 T20F10.2 W01C8.13 R07A4.5 ZC506.1 F44E5.5 ahsa-1 F44A2.7 mab-10 K11H3.5 F59G1.14
H03A11.2 21ur-14864 linc-8 F20D6.5 ttr-48 21ur-13556 21ur-7318 C32D5.19 21ur-1944 21ur-9930 math-24 F44E7.17 dlc-1 21ur-3853 H08J11.8 F40H3.1 knl-3 D1046.16 anr-46 miga-1 oac-7 K10C3.10 ech-1.2 dhs-25 C41G7.15
ucr-2.1 comt-4 T03F6.3 mir-270 F28C1.3 21ur-9109 T04C9.8 C49A9.6 cpsf-1 Y71F9AL.9 rgs-7 F19B10.1 Y50D4A.10 K08F11.7 C13G3.6 E01A2.9 acdh-9 elt-3 ugt-47 F27C1.17 acsd-1 T28B11.12 mstr-2 dmd-7 F53A9.8
T23H4.t1 F13H8.11 Y53C12A.12 21ur-1357 acl-7 gst-4 clec-240 T03F1.12 F33D11.14 dep-1 F32D8.12 T26A8.6 F16A11.1 hpo-9 21ur-4612 tin-44 ZK994.t2 F16G10.6 21ur-2072 F33C8.7 F26D11.12 Y47G6A.22 Y54G2A.t3 C53B4.3 tbb-1
pmt-1 T05A6.11 rsp-8 ndub-8 F25B5.6 rfl-1 mth-2 spat-3 C37C3.9 C51F7.4 F18A11.8 F25D1.10 phb-1 T05B11.10 nstp-6 Y113G7B.26 C26C6.9 21ur-11557 cpr-9 got-1.2 exo-1 kel-3 his-61 btb-17 dhhc-1
F37A8.7 pygo-1 ZK822.9 asp-5 alx-1 tub-2 rpl-18A ZC190.14 R12B2.7 maoc-1 21ur-12205 fbxa-189 bgal-2 K02E7.6 T01C1.9 frl-1 ugt-21 sri-39 Y75B8A.28 snf-1 nhr-208 linc-108 rpl-23A.2 F46F2.12 fkh-7
gst-20 21ur-4440 C32H11.4 21ur-13444 F43E12.6 21ur-2148 21ur-15099 F17B5.1 nol-58 K07B1.4 R11E3.1 21ur-11992 C26B2.15 21ur-14751 R02D5.21 E03E2.2 C06B3.7 C04G6.12 top-2 T23B12.6 Y49F6B.2 pho-13 atx-2 K11H12.12 cey-2
cyl-1 21ur-1681 C05C10.3 F09F7.6 F42A10.12 K06G5.8 pars-2 H06I04.8 Y71F9AR.2 W04C9.4 F46C8.21 smrd-1 pfkb-1.1 mir-1830 cpl-1 sdc-2 elo-2 F36H1.13 F57C12.6 F55C5.12 Y54G2A.70 dhs-8 pqn-87 flr-4 C01B10.9
rps-23 spe-46 nmat-2 21ur-9362 nhr-121 F08H9.10 T13C5.6 pab-2 pyc-1 nhr-42 pfut-1 clc-26 pitp-1 eif-3.E K04A8.t3 enu-3.1 pept-1 R53.4 F59B1.2 T16G1.4 Y32B12C.5 21ur-11168 M02F4.t2 T27A3.8 21ur-13241
T23F1.t2 swsn-6 21ur-7680 fbxa-209 R186.8 eor-2 ceh-37 C06A5.3 nid-1 ZK1240.6 21ur-14482 pqn-27 F47B10.11 K04C2.3 rps-5 Y52B11A.20 clec-72 21ur-4971 F42C5.14 mig-38 C31H5.6 R06C1.8 F25D1.11 21ur-14817 nas-19
arrd-7 21ur-2732 F10G7.5 C05A2.4 K11E4.11 pnp-1 K10D6.15 rcd-1 K04G2.9 W07G4.11 T12B5.9 dhhc-10 pcyt-1 C24B9.3 B0462.1 rps-13 C24H11.2 F13H6.22 col-74 T10B10.t1 fbxa-180 hmg-12 F59C12.7 C29F7.t3 C27C12.4
Y71H2AM.14 K09F5.9 folt-3 C16A3.14 Y48A6B.3 rga-8 gcy-35 cyp-13A7 epc-1 F58F9.3 ZK899.2 21ur-13042 21ur-14295 B0280.22 pyp-1 cyn-10 let-7 Y66A7A.7 gpcp-2 slc-46A 21ur-6489 H42K12.3 pqn-67 mbug-1 21ur-14992
scyl-1 F16F9.4 Y106G6D.5 Y53C12A.t1 mdh-1 aat-8 mdt-26 ekl-4 gpap-1 B0365.10 fbxa-73 C08D8.6 C25F6.19 21ur-5333 gst-2 xrep-4 21ur-15011 C08E8.12 malt-1 F14B4.4 irg-3 21ur-8973 asp-8 msra-1 ndub-7
21ur-1661 Y41D4A.6 dhs-28 pcn-1 Y15E3A.11 Y47D3A.1 lys-7 rnt-1 K03A11.5 pdr-1 cdap-2 ttr-47 R05H5.3 H16O14.77 rde-12 srh-237 21ur-6852 linc-125 mir-54 F54E4.11 H11E01.3 Y49E10.16 spgt-1 T27F7.8 nas-23
W04C9.6 F25B4.8 Y46E12BL.9 hlb-1 R52.11 prel-3 Y46E12BL.2 clc-19 K10D11.2 emb-1 21ur-12657 gst-29 21ur-4757 lgg-2 C30G4.4 mrpl-17 spp-16 bath-42 nhr-116 ZK666.11 T05A6.14 B0213.23 rsp-3 F53C11.5 mir-229
C06B8.t2 T26H5.10 fbxa-48 F29A7.6 tag-325 R13D7.5 rin-1 mak-2 anat-1 srv-1 21ur-3838 F13G3.10 T19D2.11 tre-3 C34B4.2 T23G11.12 R09H10.3 mct-4 21ur-8265 exos-9 T07D3.4 sls-2.3 D1007.20 dod-19 ZK829.13
prk-2 fbxa-128 F56G4.6 daf-14 T15B7.10 hrg-3 use-1 madf-11 btb-21 ZK792.10 B0393.12 ugt-22 tbc-11 tbc-18 W10C8.16 T19C3.11 21ur-15674 sls-2.14 pifk-1B nola-3 nhr-56 slc-25A37 21ur-15387 21ur-12748 clec-210
W09G3.6 C10A4.10 T23F1.8 sdpn-1 mpc-1 fbxa-26 K11E4.t2 clec-75 Y41C4A.12 agns-1 R11E3.2 ZK1320.3 oac-57 scav-1 mir-56 hrg-11.3 C05D2.16 T16G1.6 21ur-12380 T14G11.1 srx-21 hst-6 endu-1 hpr-17 sop-2
21ur-10615 Y32F6B.1 Y48B6A.23 erl-1 nhr-212 C06A6.14 Y67A10A.14 21ur-8140 acd-3 efl-3 frpr-5 T04F8.2 Y34B4A.15 mel-32 K08B5.2 dnc-1 C18A3.12 agl-1 mig-13 pygl-1 D2030.2 F49C12.7 21ur-3718 C18C4.17 nos-3
ZK858.6 K12H4.7 dhc-3 C11E4.11 Y37A1B.332 ugt-34 rpl-13 T24C2.5 Y119D3B.12 F21F8.6 W03G11.t1 toe-2 crb-3 acl-2 eif-3.D larp-5 cdk-11.2 dnj-29 W07B8.4 Y62E10A.20 21ur-10147 E04F6.6 linc-54 C50B8.4 21ur-11781
set-2 C28G1.2 C13G3.9 K03B8.18 scpl-3 C56E10.5 tmed-10 F21A3.t2 ugt-54 21ur-15562 T19F4.8 ugt-26 tiar-2 hlh-11 linc-35 arp-11 fbxa-164 F26E4.7 glr-6 rbm-39 clec-84 M163.19 lact-1 C37H5.5 pgp-6
C34C12.8 clec-140 ifp-1 twk-23 mans-3 hint-3 mat-1 F40G9.5 21ur-8761 cert-1 homt-1 C15H9.4 K03H1.19 thum-1 M01F1.4 B0280.21 ctsa-3.1 clec-186 F22A3.15 vha-15 ugt-4 chaf-2 C29F7.8 nhr-66 Y43F8C.3
rbr-2 asp-2 ptr-21 F52H2.t2 R05F9.14 F54H5.2 ugt-12 nhr-46 21ur-14961 mob-2 F47B7.2 T04C12.19 C24H11.t1 fce-2 col-72 T25D3.7 R53.11 ZC504.9 mml-1 F47F6.15 col-2 pkc-2 F13A7.14 21ur-9960 lec-10
M106.3 ceh-19 K09C8.11 K08B12.6 sax-2 F27E5.9 tsp-2 21ur-15418 21ur-3758 C05G5.7 21ur-9606 21ur-5146 mir-4929 pals-19 math-21 dve-1 cyp-37B1 ZK899.1 mcm-2 ran-5 K08E7.11 F15A8.12 21ur-8870 obr-4 sls-2.7
nhr-80 pgp-8 C48D1.5 hsp-16.20 gpa-1 glo-3 F22F7.8 fdgt-2 ZK1010.8 cul-5 F26F12.3 gcy-28 fbxa-157 21ur-3824 D1054.5 C04A2.11 Y87G2A.2 K02A4.3 nurf-1 lurp-1 21ur-5406 kcc-1 C08B6.2 rbg-3 sec-15
R53.5 C34C12.9 lipl-2 C15H9.5 Y75B8A.49 T21C9.6 glb-24 str-39 F57G12.1 T08G11.9 Y87G2A.16 nhr-71 rpl-21 C45G9.2 eif-2Bgamma snu-13 catp-6 Y46H3A.5 clec-227 srh-191 nspd-7 tig-3 K02C4.7 C09H10.5 R193.2
sls-2.1 Y7A9D.t2 T21C12.9 cyn-7 F17C11.16 ZK973.19 let-391 21ur-3901 R11B5.3 F32B5.6 C56C10.15 rpb-11 21ur-4511 ifas-3 fbxa-49 Y22D7AL.t3 21ur-189 ZK637.14 selt-1.1 npr-20 21ur-1301 21ur-3147 F13H10.8 Y51F10.7 ZK643.9
hmgs-1 ztf-7 xbx-6 F13B12.2 mir-1831 R07E5.7 21ur-3653 his-3 kgb-2 F58A3.6 cosa-1 prps-1 21ur-673 K04A8.15 idhb-1 C29F7.1 fbxa-163 btf-1 Y17D7C.2 cest-8 T07A9.12 ldb-1 vps-32.1 M03A8.3 T01C1.t1
Y7A9D.63 F11A10.6 F47B8.17 Y102A11A.9 Y6E2A.5 rpl-38 mtx-1 cec-5 F13H10.10 C54G7.11 cnk-1 21ur-5733 21ur-7625 dhhc-14 F57F5.7 C42D4.13 tex-2 nhr-202 pqn-16 imb-2 Y43F8B.23 C16D9.10 H06H21.8 21ur-15276 C02F4.10
21ur-9277 H12I19.115 lys-3 F14B8.t1 T14B4.3 gsr-1 sfxn-5 spp-2 H01A20.5 C49G7.7 sqst-3 mir-65 asg-2 rab-3 odc-1 F29F11.15 eat-16 knl-2 wts-1 gdh-1 T25E4.t1 dct-17 nlt-1 D1046.6 ceh-60
B0507.13 set-26 R07E4.3 nhr-177 Y110A7A.21 T24H7.6 F53A9.7 his-60 cyp-32B1 R09F10.1 dgat-2 21ur-8851 ZK377.13 swt-6 C12D12.1 T19B4.8 Y60A3A.25 F40B5.4 cdk-7 clec-42 F29G6.4 nmt-1 ldp-1 W06D4.3 W02H5.17
pqn-18 erp-44.1 Y69E1A.8 K01A12.t5 21ur-2256 pyr-1 W01A8.8 C49C3.15 W06A7.6 aex-5 C13C4.6 Y54G11A.17 ZK973.15 mms-19 ccdc-149 21ur-4681 ent-4 fbxa-162 R07E5.17 ruvb-2 C40H1.2 Y71H2AM.12 K02D10.3 21ur-9586 C49F8.9
ZK563.8 21ur-7234 tif-1A F12F6.13 pfas-1 WBGene00016042 pgp-2 nhr-107 lys-4 CD4.11 M01G12.8 ada-2 atf-6 ZK673.2 C37A2.8 ubxn-2 lin-23 21ur-12911 citk-2 R12G8.4 sma-6 nep-22 lfe-2 pbs-2 spr-1
Y40C5A.21 C34H3.9 dhs-11 egl-9 cytb-5.1 F17C11.24 T22C1.12 trm-1 Y51H4A.25 mog-1 nsun-1 C52E2.5 pes-9 C13C4.12 C32D5.8 R01H5.2 slc-25A51 lec-12 dur-1 rpia-1 rtcb-1 mir-794 Y57A10A.14 hizr-1 T07H6.t1
21ur-2485 del-5 21ur-14855 Y43F8B.13 T20B12.12 21ur-5379 21ur-8174 F58A4.16 ZK131.14 moe-3 21ur-13467 guk-1 mtm-3 C10C6.13 W04C9.2 nuo-2 daao-1 R11.t1 clec-66 srw-70 cest-5.1 Y36E3A.2 dnj-13 sec-61.B R06C1.4
Y55F3BR.11 F25D1.5 21ur-11808 M01E5.3 T05H4.16 K04C1.2 rad-51 T24B8.12 C34H4.1 ugt-23 F12F6.11 M01B12.4 21ur-12695 sav-1 F48D6.6 cdf-2 fipr-17 oac-14 vps-24 Y82E9BR.27 sma-1 C07A9.14 C09D4.1 bud-31 W06B11.7
F55G11.8 ZK484.10 nhr-97 F25D7.9 kin-29 faah-3 nhr-154 K10H10.13 mrpl-45 pals-2 smu-2 fbxa-72 F28H7.2 VF15C11L.1 21ur-15283 F15G9.t1 fbxa-175 prx-12 ZK973.1 F37B12.11 T26H5.4 Y116F11B.6 rps-14 eef-2 B0272.3
F22E10.7 Y40H7A.11 M01H9.4 R03E1.t1 F25B4.7 21ur-3045 clec-62 Y57G11B.t1 C16C2.9 ZK1055.7 F08A7.1 catp-7 skn-1 Y53G8B.t5 F41E6.5 pccb-1 F36H1.15 F29F11.21 set-25 21ur-9730 bltp-3B lipl-5 R07G3.12 C44H9.5 Y16B4A.2
21ur-4505 DH11.2 F52B5.9 C08F8.13 Y38H6C.8 gck-1 xnd-1 C25F6.11 21ur-13816 math-10 ceeh-1 T13A10.1 shc-2 C17G10.11 Y47G6A.5 nex-1 K02A4.11 21ur-13550 his-67 Y41E3.459 gfi-3 K04F10.1 gclm-1 F26A1.1 F48F7.5
C45B11.9 frm-7 F01D5.1 21ur-1625 lipl-1 ugt-1 ZC434.9 C50F4.1 sls-2.16 tsp-9 fkh-9 bre-2 F46A8.11 T06E8.6 C54E4.10 F48A9.2 tax-6 21ur-11490 Y71A12B.30 cdr-1 T16G12.1 linc-91 21ur-9158 amx-3 F44A6.5
VZK822L.2 uggt-2 spl-1 K12G11.8 C26B9.5 act-2 nhr-135 hyls-1 rpl-7A C28G1.8 chd-7 acs-11 sid-1 K08F9.1 elo-9 arrd-21 21ur-12369 cyp-33C7 M01A8.1 21ur-13751 B0350.73 rml-1 ppm-1.G 21ur-1655 21ur-15295
ify-1 ugt-43 glna-2 C36F7.10 C01F1.6 W06H8.14 nhr-12 T27A3.9 F40B5.6 Y73B6BL.t1 F58H1.6 K09C4.5 21ur-11543 F29D10.6 ZK154.5 R07C12.1 F21A3.11 T09F3.6 F08G2.12 K03C7.9 F42A10.11 asp-7 dbt-1 myrf-1 C06E4.3
linc-171 ephx-1 eif-2Bbeta dod-3 rsu-1 F21G4.1 mdl-1 21ur-7980 F53C3.1 gst-6 T05A6.13 B0491.6 R13A5.7 F47D12.9 H20E11.1 fbxa-88 C42D8.t1 21ur-13027 F44E5.14 21ur-5550 F22D3.4 Y51A2D.13 mxl-3 T27E4.14 F14B4.t2
klf-1 clec-204 C34F11.11 pafo-1 abts-4 Y97E10AR.1 dao-5 T19H12.2 C06B8.t3 inx-16 21ur-11384 noca-1 ufd-2 abhd-11.2 ZC204.14 21ur-14503 timm-23 ZC64.17 F39C12.1 vps-60 clec-77 egl-13 21ur-4285 ZK228.3 abhd-5.2
T02E1.9 clec-221 W04D12.2 F41C6.7 cdc-6 umps-1 F59F5.4 K02F3.2 F26C11.1 Y46G5A.20 cyp-13A12 sod-2 jhdm-1 K11H3.3 tag-244 K02F2.11 C29F7.2 pmp-5 T05H4.15 C29G2.6 fbxb-72 smim-14 WBGene00020681 wbp-4 K11C4.6
fbxa-146 mars-1 nhr-99 C24H10.2 apy-1 T09B4.4 nspg-9 C25F6.12 F52E1.14 daf-19 sbp-1 T04C12.15 sqv-3 Y54E10A.29 F31E8.4 gba-2 hgap-1 mbk-1 tpp-2 epg-5 fbxa-25 asp-9 W03C9.t1 dna-2 wip-1
CC8.2 epg-4 acer-1 F35C8.5 M7.15 him-8 F26F12.15 rpl-24 R13H4.5 his-68 vps-13D K11D9.8 21ur-8591 F35A5.8 Y59E9AL.36 sma-9 K12C11.3 Y82E9BR.5 C04A2.13 Y55B1AR.2 Y43F8B.12 R07E5.16 W02D7.6 puf-9 Y54G11A.7
snx-1 F22D3.7 pph-4.1 spe-39 F55G1.7 ZC239.22 T27E4.13 F22A3.13 F52E10.t5 mdt-19 lys-8 fbxa-27 R10E8.4 fbxa-156 sams-1 ZK112.4 clec-4 ptr-24 F36D4.4 Y105C5A.30 F17H10.1 R106.8 ctsa-4.2 F47G4.11 F08F3.12
fbxa-31 K11C4.7 pxmp-4 adsl-1 T25B2.2 F26G1.11 Y58A7A.3 unc-16 F49D11.13 rps-3A Y38A10A.7 gst-22 gid-2 T07A5.7 R08F11.1 sls-2.18 21ur-5716 21ur-13424 smf-3 cox-4 W05B5.1 C25F6.9 F35F11.4 kola-3 sem-5
C07G1.10 nit-1 F13D11.10 W10G11.t2 exc-13 C17F4.7 emc-6 nhr-83 F57G8.t4 linc-81 mut-16 C50B6.7 frm-2 Y53F4B.48 21ur-8482 21ur-4068 picd-1 W10C8.12 F46E10.3 lin-40 C41H7.10 algn-5 21ur-3796 trr-1 Y18D10A.3
nap-1 B0228.t1 C26C6.12 C08E8.4 grld-1 F54C9.16 prpf-4 F17C11.4 21ur-3132 pdi-6 hmit-1.1 pin-2 C49C3.21 spp-31 hpk-1 mir-5551 tag-281 ugt-61 phaf-1 cash-1 tim-1 F17C11.21 exos-8 Y57E12AL.6 T03F7.8
Y53G8AR.10 Y82E9BL.19 H10D12.2 cyp-33E1 C52B9.14 got-2.2 nep-17 let-526 21ur-15618 21ur-11431 acox-1.5 21ur-13514 21ur-2888 pud-3 K02D10.8 F25H2.15 21ur-138 his-38 21ur-7367 snx-6 ekl-5 21ur-14704 B0462.5 add-2 T01B4.4
F25B4.4 clc-25 21ur-12000 clec-187 F48C5.7 F31A3.3 cbp-3 T28B11.5 rilp-1 C52E4.7 slfl-3 C36B1.6 lin-25 marb-1 math-18 Y37E11B.10 21ur-15445 haf-4 F49D11.t1 F39G3.3 C10G11.12 T06C12.16 C39H7.4 asp-6 M01H9.3
lsm-1 C02F5.12 21ur-6715 let-383 symk-1 nhr-57 F16G10.15 C04G6.2 hsp-110 21ur-15257 C25F6.30 ipla-1 Y48C3A.20 21ur-9842 bcl-11 ckb-4 pod-2 tsp-21 lin-9 rpl-36A F17C11.13 21ur-14273 K11D2.4 C49F8.10 21ur-10600
T24E12.13 Y43F8B.24 eif-3.B suox-1 C54D2.14 srd-65 T07E3.3 tsr-2 T05B11.5 21ur-13151 21ur-982 Y32B12B.4 popl-1 T28B11.1 kgb-1 exc-15 Y60A3A.21 sre-23 B0414.10 T22B7.9 sgca-1 Y53G8B.t4 W03C9.11 pfd-1 fubl-2
mtcu-2 math-40 C27H5.9 F28B1.10 ads-1 npp-3 cul-4 knl-1 lmp-2 coa-3 T14F9.t1 C16B8.t3 mrpl-35 lmtr-3 F08G2.13 C47E8.11 D1086.3 bath-26 C01H6.4 nrde-4 lin-66 daf-15 ZK632.10 C50B6.13 mrpl-15
T23G11.11 spas-1 F46G11.19 clec-57 fbxa-98 R10E8.1 gbb-1 mce-1 gldi-7 C47G2.4 F19B10.14 C49C3.10 mvb-12 srx-125 Y54G2A.49 F32E10.10 gakh-1 trhr-1 21ur-15522 21ur-2322 C49C3.3 ZK1248.17 Y6G8.6 fbxa-50 Y38E10A.t1
T14G10.10 T23E1.7 F40A3.7 prp-8 adk-1 efk-1 F10E9.3 fbxa-4 K08F8.12 math-20 rib-1 dnj-28 nhr-291 21ur-14033 rpl-15 B0024.4 tut-2 F19C6.8 C26C6.13 mpdu-1 B0457.6 hlh-30 Y70C5A.3 C45B11.8 F22B7.t1
Y40C7B.4 Y47H10A.5 math-44 21ur-7851 pgph-3 21ur-7910 Y54G2A.45 nol-56 ubc-25 C13C4.9 atf-4 F13C5.2 cogc-2 Y41C4A.32 Y53F4B.11 fbxc-28 egl-27 D1005.4 C07H4.1 21ur-11340 htz-1 ins-35 glo-1 gldi-4 nspc-17
F32D8.14 M163.1 plpp-1.3 M02H5.8 F17C11.6 ZK154.t4 paml-2 C06A1.9 uggt-1 hpo-15 nsph-1.2 21ur-13039 21ur-2749 ets-4 pck-2 rpa-2 asb-2 T08B6.64 syf-1 W01G7.4 ubxn-6 21ur-10648 trap-1 21ur-12749 fbxa-9
F38B6.4 F53F8.5 fbxa-147 ZC64.8 srw-86 T24A11.7 pgp-12 T04C9.2 oga-1 T02D1.8 21ur-14318 C28G1.9 F08G2.11 T26C12.1 mir-1832.2 21ur-14768 T01B7.5 T04C12.8 bar-1 ttr-49 gst-13 21ur-12496 asah-2 rheb-1 chk-1
linc-61 urm-1 F10F2.10 C17H11.2 C52E2.4 F56F3.11 F46B6.15 slc-17.4 glo-4 tag-96 C18B2.4 R08C7.12 F49E2.2 F49D11.12 srpr-1.1 21ur-5279 wdr-5.3 F40F8.5 fbxa-18 T08G5.3 oac-6 K11E4.t1 B0303.7 F44A6.4 W08G11.6
T09B9.4 cyp-33C5 T19E7.26 21ur-2469 ZK757.7 rps-27A ugt-28 R10H10.3 tent-5 hat-1 mir-53 K02C4.2 F42G2.2 ZK20.8 aip-1 smg-5 C49A9.1 eef-1G 21ur-4914 F35F10.1 C17E7.13 F52H2.t1 mir-64 sptl-1 clec-56
oac-50 clc-14 sqst-5 F40F11.6 F49E2.8 B0244.9 sls-2.4 nhr-153 skr-3 hrg-5 fbxa-57 srt-22 hpo-8 C42D8.14 B0280.6 irg-4 pfd-5 srh-239 21ur-11090 F33H12.7 rpl-36 gba-4 mrps-21 thn-1 pigm-1
anp-1 clec-48 prx-5 akt-1 pgp-1 W09D6.5 F01D5.3 prp-19 F59C6.19 srdf-2.2 Y71F9AL.19 sulp-8 F55C10.8 Y54G2A.65 atf-7 pqn-51 Y57G11B.4 sor-3 Y38H6C.24 F35C11.4 eat-6 B0252.5 fpn-1.2 F22B3.16 his-6
F46F3.15 ddx-19 srz-62 21ur-8832 sld-2 zyg-11 his-4 21ur-14279 mir-8194 rad-54.L ostf-4 21ur-12468 ZC328.3 F15G9.t2 F22A3.17 linc-53 R09A1.3 snap-1 F42A9.17 vab-8 mif-3 Y82E9BR.30 Y71H2AM.11 cpr-5 cku-80
Y69H2.9 tir-1 ZK697.16 F55G1.19 ZC21.16 rsp-7 math-39 K10G6.5 zip-3 C13C4.10 Y65A5A.26 clec-169 F17H10.t1 bcmo-2 alh-12 dlk-1 F46H6.8 21ur-8879 C04F5.9 F22E12.9 R07E4.1 srh-170 21ur-6521 ZC504.7 F13H6.27
21ur-7899 C44H9.7 F32F2.3 sup-35 VF15C11L.2 T05E12.6 hsp-17 larp-1 hgo-1 K07D4.1 sym-3 K10D2.5 clec-107 rfip-2 ubxn-3 Y105C5B.1415 str-117 Y32B12C.1 rpl-37A C06B8.2 osta-3 W04A4.7 C18B12.4 ins-12 fbxc-58
Y45G5AM.9 21ur-12336 F08C6.5 21ur-6253 C09H10.11 21ur-12400 K08D8.6 pptr-2 sqst-2 chst-1 thk-1 hrpl-1 Y37H9A.5 copd-1 C46C11.5 R04B5.6 21ur-4707 Y94H6A.3 pcrg-1 C50H2.13 ZC449.t1 ugt-6 ZC8.7 F42F12.t1 F13H8.1
F02D10.11 cap-2 R06F6.8 Y71G12B.2 sgt-1 rncs-1 mut-15 C29F4.4 W01C8.5 H06I04.9 W02F12.4 21ur-434 F09G2.14 F38G1.t2 F56B3.3 tald-1 F48C1.3 Y82E9BR.t1 T08G5.1 clec-174 T26G10.1 R13H4.11 K01A12.t4 ZK20.9 Y34B4A.7
sgn-1 orc-1 21ur-4995 vps-15 simr-1 W02H3.t1 F38A6.7 slo-2 M79.11 ugtp-1 C56A3.5 E02H9.7 fbxa-60 T19C9.8 cdgs-1 cnt-1 C26F1.14 nhr-180 R03H10.7 T23F1.9 srh-35 C49F8.8 T01G1.t2 figl-1 21ur-13371
sluh-7 aco-1 21ur-3785 C25F6.10 ubc-3 F10E9.13 C52E2.2 Y32F6A.4 faah-2 nxf-1 F13H6.7 F54H12.9 C18H7.16 C37H5.15 21ur-6651 C06G1.t1 nas-29 21ur-7204 drr-2 dhs-20 F28D1.13 linc-43 T13H10.7 drd-1 T28D6.15
Y17D7B.10 F56C9.8 21ur-7463 R11H6.5 mpz-5 21ur-4397 aqp-9 T14F9.13 elo-5 Y15E3A.13 erm-1 citk-1 math-37 F56H11.8 C16A3.11 T19D2.5 T21G5.10 K08A8.8 W03D2.11 21ur-3369 K02A4.10 F41D9.12 M03D4.78 pigb-1 gtnt-12
wht-3 Y45G12B.2 Y67D8A.9 patr-1 did-2 T14G8.5 tba-2 lit-1 dhhc-2 Y111B2A.34 wee-1.3 T28B11.24 F57B10.16 21ur-11313 C31H2.13 F09B12.3 mans-1 T07F12.1 ZK1251.14 Y73B6BL.284 ZK994.7 21ur-15414 apb-1 21ur-13616 K06A4.7
21ur-6394 dot-1.1 T21B4.19 set-16 pms-2 21ur-13449 rft-1 R10D12.7 C34C12.2 ugt-58 zipt-9 D1054.23 clc-20 K08D8.7 folt-2 snr-2 nhr-50 21ur-6465 21ur-5370 Y45G12C.1 21ur-14135 21ur-15386 ubc-7 E02C12.8 M03C11.3
cest-32 M176.4 clec-86 Y73B6BL.31 math-22 21ur-8714 C46F2.1 ctps-1 C16D9.t2 wshc-2 mir-4936 Y18H1A.t1 F48C1.12 C06A6.2 Y71H2AM.20 F25B5.9 F35G2.3 F15G9.8 gln-3 2RSSE.4 W06H8.12 21ur-5354 slcr-46.1 Y54G2A.74 F53F1.6
F31E9.3 akap-1 Y105C5B.15 rad-54.L2 mir-83 T20B3.1 C16D9.4 D1053.2 papl-1 D1044.1 hex-3 C04E7.7 ZK622.t1 tag-52 chmp-7 Y25C1A.13 F35E8.10 snb-1 ant-1.1 madf-9 T04C10.8 cyp-29A2 T04B8.5 Y53G8AL.3 21ur-9548
ugt-48 cest-9.2 F15A8.11 F16B12.6 Y51A2D.26 C28A5.7 T22B7.8 mics-1 ced-5 F14B8.6 F20H11.4 F13E9.13 pak-2 lap-1 21ur-12454 C49C3.9 R13.6 srh-89 ncx-6 dhs-26 F56A11.12 selt-1.2 F46F3.18 gsto-1 F57G8.13
F52B10.13 21ur-2369 T03G6.t1 lin-24 abtm-1 F56F3.t1 wht-2 cwf-19L2 rps-10 K09C8.7 C05H8.3 F47H4.2 21ur-9313 Y39D8B.5 cpr-6 K10D6.14 fdx-2 nas-4 Y38C1AA.6 cts-1 cdc-48.1 mca-3 21ur-6618 scl-12 B0395.10
ech-3 K08B12.9 nspg-10 epn-1 21ur-1880 F54C4.4 21ur-7384 ZK1321.4 mccc-1 Y47D3B.24 F29F11.7 madf-6 cest-5.2 21ur-2987 Y58A7A.11 21ur-12103 taf-11.3 fbxl-2 21ur-4564 pqn-52 irx-1 pals-39 fbxa-51 T27F7.11 K11D2.6
T11F9.25 W08E12.7 F59E12.14 W07A12.8 rps-29 F13E9.20 nstp-8 21ur-15186 mir-4920 ptc-1 F22H10.2 nfi-1 F49E12.10 T26E3.4 21ur-3402 dhfr-1 sec-12 clec-205 K11H12.4 unc-108 C35C5.10 C18D4.8 W02H5.11 M18.6 F33C8.9
F43G6.14 sdz-11 21ur-15083 hrg-10 C18B2.5 F31B12.t1 rpl-27A famh-136 ZK265.10 fbxa-13 ZC477.3 pabp-2 ZK856.5 scvp-1 dod-21 ZC239.14 K10H10.11 lbp-4 tasp-1 thoc-5 21ur-12485 gpb-1 ubc-12 lmp-1 nifk-1
Y54E10A.26 F43A11.8 T25D10.1 H37A05.6 F48A9.5 nhr-256 fib-1 21ur-81 irld-46 clec-148 Y37A1B.337 C33D3.6 F12F6.14 21ur-8307 F09F9.1 gob-1 usp-3 B0491.t2 ZK6.8 acox-1.1 21ur-8264 W03D8.8 jtr-1 idh-2 pnc-1
21ur-6860 21ur-14513 sls-2.6 hmg-1.1 clec-49 H10D18.6 M01F1.9 21ur-13256 zip-12 Y37E11AM.2 21ur-7169 tmbi-4 F41D9.t2 oac-18 ZK622.4 nhr-232 cwc-15 F55B11.4 lys-1 ZC449.7 T07F10.3 R07E3.4 21ur-7539 F52E1.16 mdf-2
C52E4.17 21ur-11175 F32B5.9 adh-1 pcp-1 F08G2.10 fbxa-161 21ur-3479 rps-8 T09F5.13 F54H5.12 M04C9.3 F17H10.8 rps-21 cld-9 C24H12.4 21ur-12952 lron-7 W03C9.5 fbxa-138 ZK892.3 H05C05.1 R10D12.8 T26H5.14 ZK836.3
Y54G11A.2 hrpa-1 K07D4.2 kin-14 nonu-1 ufbp-1 npp-14 B0393.9 R166.2 C05D2.17 sls-2.8 T24C12.3 C08B6.10 gst-42 egl-4 slc-25A18.1 rsp-6 ZK622.8 usp-39 cdr-6 F13B12.3 trm-2A cnnm-2 C14B9.12 C25A1.16
zipt-2.4 tbc-14 par-2 21ur-1908 21ur-874 teg-1 F18A11.11 mask-1 clec-10 gst-44 21ur-4803 F56D5.6 K11C4.13 klp-18 T20F7.3 F07A11.9 21ur-11493 linc-38 rga-1 F49C5.t2 F32D8.13 rsp-2 bag-1 F09C8.1 Y39B6A.21
cup-14 fbxa-33 K07A1.19 21ur-11585 F31E8.16 T05A6.16 F48D6.4 C05C12.4 21ur-1058 F40F4.7 Y75B8A.23 C29E4.15 his-62 K02C4.8 F22F7.7 acox-1.6 mir-8192 F49C12.12 21ur-4361 ntl-11 R74.11 mboa-6 linc-69 ZK154.6 zen-4
mrpl-12 fbxa-127 K05F6.10 F19C6.5 21ur-15476 egl-30 R07E3.1 glb-5 Y39B6A.3 sec-61.G oaz-1 F54H5.10 bre-4 odd-1 slc-30A5 chpf-1 btbd-10 21ur-15504 ent-7 rps-18 F55G11.3 pho-11 cav-2 cfim-1 C49A9.5
M106.6 Y39G8B.9 dnbp-1 kin-20

Factor: pqm-1 (Zinc finger transcription factor pqm-1)
